Phosphoenolpyruvate Carboxykinase Deficiency, Mitochondrial
Homo sapiens, Rat Genome Database disease ontology annotations

Identifier: DOID:9000520
Synonyms: PCK2 deficiency; PCK2-RELATED CONDITION; PEPCK2 deficiency; Phosphoenolpyruvate Carboxykinase 2 Deficiency
Parent terms: is a pyruvate decarboxylase deficiency; is a Phosphoenolpyruvate Carboxykinase Deficiency
Evidence codes: EXP inferred from experiment; IAGP association of genotype and phenotype

Genes annotated directly (1):
- PCK2 (phosphoenolpyruvate carboxykinase 2, mitochondrial): EXP from CTD; IAGP from OMIM
